# Parietal Foramina 2

Organism: Rattus norvegicus
Source: Rat Genome Database disease ontology annotations
Evidence codes: ISO sequence orthology

Genes annotated directly (1):
- Alx4 (ALX homeobox 4): ISO from CTD; ISO from ClinVar PMID:15489411 | susceptibility, ISO from OMIM

Identifier: DOID:9008131
Synonyms: PFM2
Parent terms: is a parietal foramina
